Drosophila narragansett: curated Gene Ontology annotations
Source: UniProt-GOA
Evidence codes: ISS sequence or structural similarity

cytochrome-c oxidase activity (molecular function, GO:0004129)
- mt:CoII (Cytochrome c oxidase subunit 2): enables, ISS

mitochondrial inner membrane (cellular component, GO:0005743)
- mt:CoII: located in, ISS
